Organism: Homo sapiens
Source: ChEA3 tissue library, adipose
Content: genes co-expressed with the factor in samples of this tissue

Co-expressed genes (300):
ORC3 OSGEPL1 IMPA1 SLC30A5 AASDHPPT ZNF256 PRPF18 MRPS31 MRPL35 THUMPD3 ZNF816 CIBAR1 NARS2 IFT70A MRPS9 HSPA14 HAUS2 RRN3 ERCC8 MTRF1L ZNF596 ANKRD18EP C2orf69 RXYLT1 RAMAC
CUL5 ZNF468 EAF1 TMEM167A ZSCAN32 TMEM128 ZRANB1 IFT70B CDC40 C3orf38 RP11-113D6.10 RNF2 UBE2Q2 RFESD OBI1 PPP4R2 ZFP90 ZNF174 ZNF57 ITFG1 MIER3 ZNF140 PRIM2 HMGB1P35 RP11-27I1.4
ARK2N UCHL3 HOXA9 SEC22B ZNF614 ZNF410 ELOA ZNF137P MTERF1 ZNF613 DHX29 WARS2 EIF2AK3 FAM149B1 BBOF1 TSTD3P TBCE STX6 GCSHP5 NSUN3 CTD-2331H12.8 DUSP19 GRPEL2 LRIF1 ZCCHC17
RP11-15H20.8 GLUD1 MGAT2 MED8 NOL10 SPTLC1 POT1 NDUFV2P1 TMEM260 CWF19L1 ZNF550 UBXN8 LYPLAL1 RP11-453E17.3 NUP37 MED6 SIAH1 EXO5 RP11-1415C14.4 LRRC37A6P PARG MIPEP PALB2 INTS12 FTCDNL1
API5 OVCA2 RP11-611O2.3 TSLP METTL15 OR2C3 SHLD2 COX16 SERGEF AMMECR1L ZNF649 PABPC5 RMDN2 ACBD3 OR7E12P POLR1H ZDHHC4 KLRA1P GPN1 ZNF627 TMED7-TICAM2 FASTKD2 ZNF17 SLC16A6P1 EIF2S3
SYNJ2BP-COX16 NUDT7 PRKRA MOSMO AC010547.9 CDYL2 ZNF702P C16orf46 POLDIP2 FSIP1 VMA12 MCMDC2 RIOX1 MRPS31P4 LCORL MRPS18C RNASE4 RP11-50E11.2 CCDC181 RANBP6 TYW3 RNF185 SNX18P26 TMF1 ZNF404
MDP1 PPP3CC BRMS1L RAD17 RP11-65B7.2 PPP1R2 TPTE2P5 DPY19L4 ZBTB35 RP11-345F18.1 ZNF564 HLTF SNAPC5 MOB1A PSMD7 SPOPL FAM91A1 EMG1 PTCHD3P1 GET1 ZNF883 ZNF267 MISFA ZNF420 MMADHC
MYLK4 RAB18 RNF32 RP11-43F13.1 ALX3 ZNF729 RP11-111F5.5 RP11-1280N14.3 SORD2P LSM1 SRP54-AS1 GOLM2 CWC15 TOMM70 GPR61 SVIL2P CIMIP6 ZNF322 RP11-505K9.4 RPL23AP53 SNAPC5P1 RPSAP41 IMMP1L POLR2B MKRN3
RP11-1221G12.2 SCAMP1 CH17-478G19.2 PIP4P2 MLEC CHMP4A CCPG1 LINC03124 RP11-467J12.4 RP11-346J10.2 MANEAL RP3-461F17.3 CENPBD1P AASDH RPRD1A LRRC37A15P ERLEC1P1 NT5DC1 AP4B1 WASHC2EP AL135791.1 APIP ZNF304 CHST4 MIPEPP3
SMIM2 ALG10 RCL1 KDM8 SLC25A46 KCNC2 ST3GAL1P1 LAP3 CD101 SNX16 MED27 POLR1E LRRC7 WEE2 LRRC8B ABHD10 RP11-848P1.9 RP11-369J21.13 MNAT1 OS9 ZNF433 KIZ RBM8A AC004381.8 CCDC192
TIMM9 FAM187A RPL7L1 SORD SLC25A51 YTHDF3 RP11-145E5.5 RP11-815J4.6 TDH ZNF260 GPR158 ATE1OSP HDX CENPN CH17-270A2.2 MRPL46 WASHC2FP SENP8 MED4 SMIM10L2B TLCD4-RWDD3 CSPG4P5 MANEA ZNF701 MRPL50
AKR1C8 ZDHHC20 NFATC3 CTD-2547E10.6 ACOT6 RP11-74C1.2 FLVCR2 INCA1 ORAI3 PGGT1B RPL23AP64 SMIM26 BMS1P4 ERVK3-1 ZNF23 MFAP3 MS4A15 PPIEL PEX5L RFX5 RPS18P9 GUCY2C PEX1 RP11-89K11.1 ACMSD

Transcription factor: THAP9 (THAP domain containing 9)
